Microglial cell, Auditory cortex
Homo sapiens, CellMarker 2.0

Cell Ontology: CL:0000129
Papers: Single-nucleus RNA sequencing of mouse auditory cortex reveals critical period triggers and brakes. Proceedings of the National Academy of Sciences of the United States of America 2020 (PMID 32404418)
Tissue: Auditory cortex
Condition: normal

Marker genes (1):
- CX3CR1 (C-X3-C motif chemokine receptor 1): experiment (PMID 32404418)
